Organism: Homo sapiens
Source: ChEA3 tissue library, innate immunity
Content: genes co-expressed with the factor in samples of this tissue

Co-expressed genes (300):
MOGAT2, ABC9-43961700F1.1, RPL31P53, KRTAP19-5, EPHA10, OR1M1, OR6C66P, RP11-294J22.5, NDUFS5P6, RP11-6B19.3, CST9LP2, LGI3, RP11-404K5.3, ANKRD66, OR10A5, RP11-468N14.10, ADAM20P2, RP1-57E3.1, LL0XNC01-105G4.3, CCDC182, MTCYBP23, SYT2, RP11-146P2.1, SLC7A15P, MARK2P11,
RP11-497J7.1, RP11-104C4.2, AC139712.2, RP4-593A12.1, GSTA3, RP11-80F22.16, CTC-436K13.4, C22orf42, RP5-1125M8.3, HSPD1P10, RP11-655G22.2, ZCCHC13, LCE1D, BNIP3P36, NEU2, ST6GALNAC4P1, RP11-616M22.9, GRAMD4P1, RP11-1037D22.1, BX682235.1, OR5BL1P, RP11-112L18.1, GLUD1P9, ELSPBP1, MT4,
OR2P1P, GOLGA2P1, RP11-25C15.1, OR2M1P, HNRNPA1P17, RP11-227H4.1, LCE1E, RP11-478L17.1, RP11-548K12.12, STSP1, SLC22A12, RP11-285A15.1, RP11-46D6.4, CTD-2011G17.1, MARK2P15, OR13Z1P, OR5AM1P, NANOGP9, UCMA, CCND3P2, RP11-321E2.6, SLC2AXP1, DSCR4, RP11-368M16.10, UGT1A4,
CKMT1B, CX3CL1, PRSS3P1, AC140725.8, EI24P3, KRT77, CICP9, ZNF90P2, CPNE6, TBC1D21, RP11-22C8.1, AC114755.3, ACTR6P1, INHBE, PRAMEF25, CTD-2535P7.1, GS1-383H3.6, OR4K15, LA16C-349E11.1, KCNH4, KRTAP10-8, GUSBP6, CYCSP25, RP11-358N4.3, RFPL4AP5,
RP11-107P7.6, RP13-210D15.1, RP11-498M14.2, AC114812.10, VN1R33P, RP11-448K10.1, KRT83, OR2T6, SLC25A39P1, RP11-925D8.3, PPP1R26P4, KRT1, MTCO3P35, FRY, GU182343.1, GLT6D1, RP11-385M4.3, AC130464.1, ERVW-2, KRTAP9-2, TERF1P2, OR6C6, MED15P1, OR4A42P, MUC5AC,
RFX6, TGM6, KRT76, TMEM174, DNAJC5G, KRT33A, RP11-787D11.1, KRT18P54, LAMTOR3P1, TIMM9P3, CTD-2501O3.2, AP000936.5, CRABP2, RP11-561N12.6, STARP1, GPHB5, KRT78, POM121L8P, SEC63P2, TPPP2, LIPF, TRIM64DP, MAS1L, RP11-405F3.2, ZNF646P1,
PPP1R11P2, RP11-158O16.1, KRT18P45, RP11-332G1.1, MTCO1P55, CSF2RBP1, CTD-2207L17.1, NDUFA1, GPR156, KRT18P27, OR9K2, MTND5P32, B4GALNT2P1, OR5G5P, CCL1, ITGA6, RP11-746P2.6, RP11-498M14.1, MYH14, OR9G3P, GK2, ZSCAN12P1, HHLA2, DADB-127H9.10, OR8G7P,
BTBD17, DPPA5P2, RBPMS2, CNN2P7, RP11-597A11.4, VIT, SRGNP1, OR4A13P, HOXD12, HMGB1P25, PSMB11, CRYZP2, GEMIN2P2, CRYBA4, LENEP, GRPEL2P1, RPL5P16, AP1S2P1, MYL1, RP4-724P12.1, MAP7, SLC30A3, PRAMEF7, AMBP, FBXW10B,
MMP27, KLK5, OR12D3, ZNF554, RPL23AP41, ATP5F1AP4, ZNF317P1, CAPN11, MTND3P17, AKR1B15, NDUFB3, CTD-2517O10.5, HOXD3, KRTAP2-4, VDAC1P12, AL133247.3, LRRC28, OTUD7B, PRDX3P4, RPL23AP70, RBM43P1, CLCA4, RP11-536C10.21, SLC25A3P1, TBKBP1,
RP11-113D6.9, RAC1P3, SNRPCP9, USH1C, NMUR2, REG1A, PPP1R15A, APLNR, NAT2, OR10Q1, RP11-629P16.1, GABRA4, GU182352.4, PCDH1, RP11-463C14.1, ABCA13, MAPK6P3, XRCC6P1, RP11-756P10.7, VN1R78P, ATP2B3, RP11-161N3.3, VTCN1, RP11-49P4.7, RP5-901A4.4,
PLEKHA1, APOC4-APOC2, C14orf39, FAM90A14, VAX1, RP11-436M15.1, YBX1P5, AC073135.8, CICP6, NETO1, OR2F2, RP1-62D2.4, WFDC9, SSC5D, KB-288A10.17, TIE1, LL22NC03-22A12.9, FRG2LP, RAF1P1, KRTAP3-2, TXNDC17, RP11-234A1.1, NCAPGP1, MYOC, BMP15,
ERG, RP11-345F18.1, CICP3, RP11-34P13.15, AC008592.3, ZFHX2, PROKR2, HOXA2, PRR35, VN1R11P, OR5AO1P, ABHD17AP1, OR7E94P, AK3P5, IGLV10-67, AL590762.11, AC073143.1, ADAM3B, RBM22P1, RP11-216M21.8, CYP24A1, DNAH17, PAX7, C8A, ACP3

Transcription factor: SOHLH1 (spermatogenesis and oogenesis specific basic helix-loop-helix 1)
